# AXL (AXL receptor tyrosine kinase)

Organism: Homo sapiens
Source: KEA3, GTEx.coexp library
Content: genes co-expressed with the kinase across GTEx samples

Co-expressed genes (300):
WDR1, COL6A2, CCDC102A, ABI3BP, STXBP4, ATP8B2, RAB34, CALD1, FSTL1, ISLR, EVA1B, BMPR1A, PCDHGB4, FOXL1, LDLRAD2, NOTCH2, ITPRIPL2, RBMS1, LATS2, DTWD1, CHML, PRR16, EXT1, SMARCE1, CALHM5,
CAVIN1, ADAMTS12, STX2, LGALS1, PRRX2, CSPG4, SSR4P1, LINC00857, PLOD3, HYCC1, PDGFRB, PRIMPOL, SNX9, COL6A1, MYO1C, MMP14, FBLN5, SEPTIN10, TMEM47, FKBP9, RSU1, ITGA5, SEC23A, COL6A3, ANXA5,
COL5A1, ACTN1, TSSC2, OSMR, VASN, ITGBL1, ANTXR1, ZNF665, ENAH, FKBP14, KLHL20, RECQL, CD151, DOCK7, CCBE1, EXT2, RASSF8, FAP, PXDN, ATL3, DBN1, KCTD9, TPM4, GINM1, POGLUT2,
FGF2, RASAL2-AS1, SULF1, ADAMTS6, PXDC1, BICC1, COL4A2, TGFBR2, SRPX, TMTC1, LINC00517, COL1A2, CRTAP, KDELR3, MAP7D3, RECK, ZNF354C, AKT3, ROCK1, FLNA, P3H1, MYOF, LINC01204, ITGB1, SYDE1,
GLT8D2, SLC4A7, S100A6, CLMAT3, SOCS5, DSE, ACVR1, EPS8, ABL2, HAS2, C8orf48, MARVELD1, DDR2, POGLUT3, FOXD1, FAM114A1, LPP, FER, RAB13, IFT52, CD99, CAV1, GNB4, STEAP1B, ATP11C,
KANK2, GNG12, RBMS3, ADH5, EMILIN1, RAP1B, ADAMTS2, EVC2, AFAP1, YAP1, CORO1C, CLIC4, PIGK, FERMT2, ARL13B, LAMC1-AS1, PKD2, ITGB5, LYRM4-AS1, LAMC1, LINC01265, MYADM, RCN3, SSB, CFAP97,
OR7E12P, UGGT2, GPR176, NAV2, FKBP10, SNX7, TWSG1, LEPROT, STEAP1, YY2, COL5A2, SEPTIN11, LOXL2, SMURF2, IKBIP, ROR1, AMOTL2, GLG1, AIDA, OLFML3, PCDH18, DIAPH2, VCL, CHST14, PCOLCE,
FAM20B, PALM2AKAP2, DCBLD2, RFX8, PTPRG, HOXC4, TWIST1, FOXC2-AS1, POFUT1, TIMP2, LMOD1, COPZ2, ADAMTSL1, SHOX2, PCDHGA4, LINC02454, MFAP2, TUBB6, RTL8B, SCARF2, CRTC3, HTR1B, CRK, GPC6, PARD3B,
FN1, FAT4, MXRA7, MTAP, VIM, TCF12, PRSS23, ADAM9, CLMP, VGLL3, SMIM10, KIF7, ADGRA2, EHD2, CUL4B, HSPG2, PHETA2, CNTLN, TWIST2, BNC2-AS1, HTR7P1, EOGT, TBX18, NT5E, LOX,
TGFB1I1, KIRREL1, CYTH3, MIR199A2, FBXL7, CD109, OPN1SW, EBF1, PRKD1, CALU, CRIM1, FBN1, LOXL1, ZEB1, DNAJC13, PARVA, HDX, REXO2, RAB23, TRAM2, XYLT1, PLOD1, PRRX1, TLN1, CPED1,
ESD, LAMA4, ARSJ, SPRY4-AS1, MSC-AS1, PDGFC, SELENOM, TMEM43, JAM3, PITPNB, ABL1, DDX50, PABPC5, PLOD2, RAI14, UBE2Q2, IL6ST, RHOC, MSRB3, CD276, ANGPT1, LOXL1-AS1, CALHM2, FKBP7, DSEL,
GAS6-DT, HOXC5, GPX8, RPSAP52, ELK3, MXRA8, RCN1, HMGA2, EVC, CAVIN3, LTBP1, NID1, SPART, REEP3, CCDC80, CYB5R3, LAYN, KCTD10, LINC00607, EFEMP2, RRAS, ESYT2, COL8A1, CC2D2A, WWTR1
